microRNA: mmu-miR-434-3p
Species: Mus musculus
Database: DIANA-TarBase v9

Targets supported by HITS-CLIP (2):
Cltc, Ddx3y

Targets supported by Other (1):
Rtl1
